HDL remodeling
Rattus norvegicus, Reactome, Enrichment Map gene sets

Identifier: 10185209
Note: members projected from human orthologs

Genes (9):
Abcg1 Alb Apoa1 Apoc2 Apoc3 Apoe Lcat Lipg Pltp
